Relations of Homo sapiens MIR4688 in curated interaction databases, through Pathway Commons

MIR4688 interacts with AGO2 (BioGRID) [PMID 31137016].